Transcription factor: SPIB (Spi-B transcription factor)
Species: Homo sapiens
Database: ChEA3, Enrichr query co-occurrence library
Content: the 300 genes that most often appear with the factor in gene lists submitted for enrichment analysis

Co-occurring genes (299):
CD19 CD79B MS4A2 CD79A POU2AF1 IRF8 CD74 CCL5 FCMR CCR7 CXCL10 FCRLA LTB CD22 CD72 EGR1 BLNK CXCR4 IRF4 BCL11A LCK CD37 SELL BLK LGALS13
JCHAIN PAX5 FOS AURKB BANK1 RGS18 SPI1 PRKCB IL2RG CIITA PLPPR3 CXCR5 PTP4A3 CD2 LY86 DLEC1 IRF7 IL7R VPREB3 HCK BHLHE40 RAC2 IKZF3 CD83 ETS1
MZB1 LEF1 ID3 CR2 CD52 CTSS PLEK CD38 IRF1 CORO1A POU2F2 MYB IKZF1 ATP2A3 DUSP2 MPEG1 ITM2C LAPTM5 ITGAL HVCN1 CXXC1 STAT4 S100A8 VCAM1 CYBB
CD40 KLF4 RASGRP2 ACAP1 STAT1 MEF2C BTLA GPR183 RUNX3 EGR2 CCR6 TCF7L2 APOE EBF1 PTPRC ITGB2 MMP9 MAP4K1 GPR18 TNFRSF13C RASGRP1 S100A9 IRAG2 JUNB TOX4
CD69 NCF4 ARHGAP45 IL21R LCN2 RIPOR2 IFI30 BIRC3 TGFBI RNASE6 NKG7 PLCG2 PTPRCAP C3 LY9 ALOX5AP IL2RB BACH2 TINAGL1 NAPSA FGR NCOA3 SLAMF7 IL1B BTG2
HECA SMIM29 NIBAN3 CD48 CST7 CSF2RB DDIT4 NR4A1 IFITM1 TBC1D10C CD27 ICAM1 CPA4 RHOH PSMB9 CD180 CARD11 PLD4 FOSB CXCL13 LSP1 LY6D ATF3 CELSR1 GBP2
MMP25 CD3D CLU IFIT3 CD53 RELB ITGB7 DNASE1L3 RGS2 MYC KMO SYK SOCS3 UXT CNRIP1 IRF5 KLF2 CD3G TCF7 BCL3 RRM2 TNFRSF1B JUN PIK3AP1 FCRL1
GBP4 CD14 RGS1 KLF6 GZMA DEAF1 AIF1 CCND2 ARHGDIB FYB1 PTPN6 TNFAIP3 CD7 ISG20 MRTFA S100A4 OAS2 NCF1 SASH3 LIMD2 CYTIP FABP5P1 BCL6 CDKN1A NFKBIE
SLC15A3 KIT ALOX5 IL10RA PXDN MYO1G SLAMF6 CD3E CD86 CA2 IFI44 CEBPA TYROBP PTPN22 ADM RSAD2 CD44 GATA3 TRAF1 PRDM1 WDFY4 P2RY10 E2F2 MKI67 RTP4
DUSP12 KYNU SLPI CTSH INPP5D FCGR2B CD5 PPP1R16B FGL2 NCF2 THBS1 TENT5C BTK SRGN SEPSECS RUNX1 TCL1A TLR1 ZFP36 ITGAX BIRC5 GFI1 EFNA2 MAFB ADAM8
LTF CSTB TNFAIP2 HOOK3 NFKBIA TRAF3IP3 ST6GAL1 RASAL3 CD8A PMAIP1 PTGS2 LMO2 DPP4 LGALS3 VAV1 FCER1G TRAF3 HOOK2 BATF MELTF DUSP6 NFKB2 RALGPS2 RCSD1 ID1
GDF15 MCOLN2 CD6 CD274 SELPLG TXNIP S1PR1 CXCL9 BST2 CD36 FGD2 GADD45B MYO1F PLA2G7 PIK3R5 NR4A2 DTX1 SLC7A11 GAS7 SERPINB9 IL2RA ISG15 IFITM3 CCL2
